Disease: Familial Cold Autoinflammatory Syndrome 1
Species: Homo sapiens
Database: DisGeNET, curated associations
UMLS: C4551895
Class: Disease or Syndrome

Associated genes (4):
- NLRP3 (NLR family pyrin domain containing 3): score 0.90; CTD, GENOMICS_ENGLAND, UNIPROT; 11 papers
- MME (membrane metalloendopeptidase): score 0.30; CTD; 1 papers
- PLCG2 (phospholipase C gamma 2): score 0.30; CTD; 0 papers
- NLRC4 (NLR family CARD domain containing 4): score 0.30; CTD; 0 papers
